SMIM11
Homo sapiens, miEAA, NPInter mature

microRNAs (3):
hsa-miR-205-5p, hsa-miR-362-5p, hsa-miR-500b-5p
